Set: histone H2A K63-linked deubiquitination
Species: Homo sapiens
Database: Harmonizome dataset GO Biological Process Annotations 2023
Description: A protein deubiquitination process in which a K63-linked ubiquitin chain, i.e. a polymer of ubiquitin formed by linkages between lysine residues at position 63 of the ubiquitin monomers, is removed from a lysine residue in histone H2A or the variant H2AX. (Gene Ontology, GO_0070537)
Link: http://amigo.geneontology.org/amigo/term/GO_0070537
Set type: biological process
Association: gene-biological process associations from curated gene annotations
Measurement: association by literature curation

Genes (8):
ABRAXAS1 BABAM1 BABAM2 BARD1 BRCA1 DEPDC1B MPND UIMC1
